Organism: Homo sapiens
Source: miEAA, miRTarBase mature

microRNAs (6):
- hsa-miR-3190-5p
- hsa-miR-4438
- hsa-miR-4701-5p
- hsa-miR-588
- hsa-miR-6807-5p
- hsa-miR-7151-3p

microRNA set: ZNF565
